Organism: Mus musculus
Source: Mouse Genome Informatics, Mammalian Phenotype annotations of single-gene genotypes

Genes whose perturbation gives this phenotype (4):
- Gdf11 (growth differentiation factor 11): Gdf11<tm1Clf>/Gdf11<tm1Clf> PMID:12546816
- Pcsk5 (proprotein convertase subtilisin/kexin type 5): Pcsk5<vcc>/Pcsk5<vcc> PMID:18519639
- Sp8 (trans-acting transcription factor 8): Sp8<tm1Smb>/Sp8<tm1Smb> PMID:14526104
- Wnt3a (WNT family member 3A): Wnt3a<tm1Amc>/Wnt3a<vt> PMID:8595882

Phenotype: absent sacral vertebrae
absence of all of the bony segments of the spine located posterior to the lumbar vertebrae and anterior to the caudal vertebrae
Identifier: MP:0004656
Parent terms: is a decreased sacral vertebrae number
